long-chain fatty acid transmembrane transporter activity
Macaca mulatta, Gene Ontology annotations

Enables the transfer of a long-chain fatty acid from one side of a membrane to the other. A long-chain fatty acid has an aliphatic tail containing 13 to 22 carbons.

Identifier: GO:0005324
Parent terms: is a fatty acid transmembrane transporter activity
Child terms with annotated genes: oleate transmembrane transporter activity (2)
Aspect: molecular function
Evidence codes: IBA biological aspect of ancestor; IEA electronic annotation

Genes annotated directly (3):
- SLC27A5 (solute carrier family 27 member 5): enables, IBA; IEA
- SLC27A6 (solute carrier family 27 member 6): enables, IBA
- ABCD4 (ATP binding cassette subfamily D member 4): enables, IBA

Genes annotated directly: enables, IEA; IBA (6):
ABCD2, SLC27A2, SLC27A4, SLC27A1, ABCD1, ABCD3

Genes annotated directly: enables, IEA (5):
- FABP5 (fatty acid binding protein 5)
- MFSD2A (MFSD2 lysolipid transporter A, lysophospholipid)
- SLC2A1 (solute carrier family 2 member 1)
- CD36 (CD36 molecule)
- FABP4 (fatty acid binding protein 4)
